# Nem1-Spo7 phosphatase complex

Organism: Homo sapiens
Source: Gene Ontology annotations
Aspect: cellular component
Evidence codes: IBA biological aspect of ancestor; IDA direct assay; IEA electronic annotation

A protein serine/threonine phosphatase complex that is involved in nuclear envelope organization, and contains proteins known in budding yeast as Nem1p and Spo7p.

Genes annotated directly (2):
- CTDNEP1 (CTD nuclear envelope phosphatase 1): part of, IDA PMID:22134922
- CNEP1R1 (CTD nuclear envelope phosphatase 1 regulatory subunit 1): part of, IDA PMID:22134922; IEA; IBA

Identifier: GO:0071595
Parent terms: is a protein serine/threonine phosphatase complex; is a membrane protein complex; part of nuclear outer membrane-endoplasmic reticulum membrane network
